Organism: Danio rerio
Source: Gene Ontology annotations
Aspect: biological process
Evidence codes: IMP mutant phenotype

Genes annotated directly (1):
- mfsd12a (major facilitator superfamily domain containing 12a): acts upstream of or within, IMP PMID:29025994

Further genes annotated to more specific terms (2):
vps18, nsfb

GO term: pigment accumulation
The aggregation of coloring matter in a particular location in an organism, tissue or cell, occurring in response to some external stimulus.
Identifier: GO:0043476
Synonyms: pigment accumulation in response to external stimulus
Parent terms: is a response to external stimulus; is a pigmentation
Child terms with annotated genes: cellular pigment accumulation (2)
